AP2A2 (Homo sapiens): relations recorded in MSigDB transcription factor motif sets

AP2A2 has its expression controlled by ATF3; BACH1; JUN.